Popa spurca: curated Gene Ontology annotations
Source: UniProt-GOA
Evidence codes: ISS sequence or structural similarity

extracellular region (cellular component, GO:0005576)
- P86668 (Periviscerokinin-1): located in, ISS
- P86669 (Periviscerokinin-2): located in, ISS
